Organism: Saccharomyces cerevisiae S288C
Source: Saccharomyces Genome Database phenotype annotations

Genes whose perturbation gives this phenotype (2):
- GPD1 (glycerol-3-phosphate dehydrogenase (NAD(+)) GPD1): overexpression, classical genetics PMID:9234667
- BDH1 ((R,R)-butanediol dehydrogenase): null, classical genetics PMID:10938079

Phenotype: chemical compound accumulation: increased (acetoin)
Parent terms: is a chemical compound accumulation: increased
